Organism: Caenorhabditis elegans
Source: WormBase phenotype annotations

Genes whose perturbation gives this phenotype (7):
- lev-8 (AcetylCholine Receptor): (allele) WBPaper00035074
- unc-22 (Twitchin;non-specific serine/threonine protein kinase): (allele) WBPaper00035074
- unc-29 (Acetylcholine receptor subunit beta-type unc-29): (allele) WBPaper00000484
- unc-38 (Acetylcholine receptor subunit alpha-type unc-38): (allele) WBPaper00000484
- unc-50 (Protein unc-50): (allele) WBPaper00035074
- unc-63 (Acetylcholine receptor subunit alpha-type unc-63): (allele) WBPaper00000484; (allele) WBPaper00035074
- unc-68 (Ryanodine receptor): (allele) WB:WBVar00088236

Further genes annotated to more specific terms (77):
acr-8, alh-6, bath-42, cnb-1, cnp-3, daf-19, eat-18, eat-6, egl-1, egl-13, egl-15, egl-17, egl-2, egl-23, egl-24, egl-26, egl-30, egl-31, egl-33, egl-36, egl-38, egl-5, egl-8, emc-1, emc-2,
emc-3, emc-6, exoc-7, exoc-8, exp-2, exp-3, fer-1, hlb-1, hmit-1.2, itr-1, K01A11.3, lat-1, lev-1, lev-10, lev-11, lev-9, lin-29, lin-7, mak-1, mak-2, mnk-1, molo-1, mrpl-1, nra-1, nra-2,
nra-3, nra-4, paqr-2, perm-3, pmk-1, pmk-3, R166.7, ric-3, rpt-6, rpy-1, sdc-1, ser-1, soc-1, sup-10, sup-9, tax-6, unc-103, unc-43, unc-53, unc-54, unc-58, unc-59, unc-74, unc-85, unc-86,
unc-93, Y105E8B.17

Phenotype: cholinergic agonist resistant
Animals fail to respond to the concentration of cholinergic agonist that elicits a response in control animals. Alternatively, animals require increased concentration or longer exposure to this compound to elicit the response compared to control animals.
Identifier: WBPhenotype:0001578
Parent terms: is a drug resistant
Child terms with annotated genes: levamisole resistant (71); nicotine resistant (21)
